Organism: Macaca mulatta
Source: Gene Ontology annotations
Aspect: biological process
Evidence codes: IEA electronic annotation

Genes annotated directly (2):
- BNC1 (basonuclin zinc finger protein 1): involved in, IEA
- SIRT2 (sirtuin 2): involved in, IEA

GO term: positive regulation of oocyte maturation
Any process that activates or increases the frequency, rate or extent of oocyte maturation.
Identifier: GO:1900195
Synonyms: up regulation of oocyte maturation; up-regulation of oocyte maturation; upregulation of oocyte maturation
Parent terms: is a regulation of oocyte maturation; is a positive regulation of cell maturation; is a positive regulation of reproductive process
Regulates: positively regulates oocyte maturation
